Organism: Homo sapiens
Source: Alliance of Genome Resources disease annotations
Evidence codes: IAGP association of genotype and phenotype

Associated genes (1):
- RP9 (RP9 pre-mRNA splicing factor): implicated, IAGP

Disease: retinitis pigmentosa 9
A retinitis pigmentosa that has material basis in mutation in the RP9 gene on chromosome 7p14.
Identifier: DOID:0110387
Synonyms: RP9; RP9-RELATED CONDITION
Parent terms: is a autosomal dominant disease; is a retinitis pigmentosa
